Compounds and their targets, Probes & Drugs
Organism: Homo sapiens
Each line gives the genes, then the name.

HTR3A (biochemical pActivity 6.4) -> PD218001
HTR3A (biochemical pActivity 6.46); CHRNA7 (agonist; biochemical pActivity 8.54; cellular pActivity 7.7) -> PH-709829
HTR3A (biochemical pActivity 6.5) -> PD241407
HTR3A (biochemical pActivity 6.52); CHRNA7 (partial agonist; biochemical pActivity 8.37; cellular pActivity 6.54; drug target) -> ENCENICLINE
HTR3A (biochemical pActivity 6.57; cellular pActivity 7.33) -> AMI-098
HTR3A (biochemical pActivity 6.7) -> N-Propylquinoxaline-2-carboxamide
HTR3A (biochemical pActivity 6.78); HTR3B (biochemical pActivity 6.78); ALDH1A1 (biochemical pActivity 4.45) -> PD075988
HTR3A (biochemical pActivity 7.09); HTR3B (biochemical pActivity 7.09) -> N-2-Pyridyl-N'-methylpiperazine
HTR3A (biochemical pActivity 7.1); HTR3B (biochemical pActivity 7.1) -> ICX5608977
HTR3A (biochemical pActivity 7.3) -> N-(n-Butyl)quinoxaline-2-carboxamide
HTR3A (biochemical pActivity 7.6) -> CHEMBL1269981
HTR3A (biochemical pActivity 7.66); HTR3B (biochemical pActivity 7.66); HRH4 (cellular pActivity 6.01) -> PD084803
HTR3A (biochemical pActivity 7.75); HTR3B (biochemical pActivity 7.75) -> DAU 6236
HTR3A (biochemical pActivity 7.95); HTR4 (biochemical pActivity 5.24); DRD2 (biochemical pActivity 6.04) -> PD178079
HTR3A (biochemical pActivity 8.27); HTR3B (biochemical pActivity 8.27) -> bis(oxalic acid)
HTR3A (biochemical pActivity 8.4); HTR3B (biochemical pActivity 8.4) -> (R,R)-Palonosetron Hydrochloride
HTR3A (biochemical pActivity 8.46); HTR3B (partial agonist; biochemical pActivity 8.8) -> CSTI-300
HTR3A (biochemical pActivity 8.8); HTR3B (biochemical pActivity 8.8) -> PD129501
HTR3A (biochemical pActivity 9.0); HTR3B (biochemical pActivity 9.0) -> PD179673
HTR3A (biochemical pActivity 9.04); HTR3B (biochemical pActivity 9.04) -> CILANSETRON
HTR3A (biochemical pActivity 9.2); HTR3B (biochemical pActivity 9.2) -> LERISETRON
HTR3A (biochemical pActivity 9.38) -> CP 93318
HTR3A (biochemical pActivity 9.4); HTR3B (biochemical pActivity 9.4) -> ICX5608978
HTR3A (biochemical pActivity 9.5); HTR3B (biochemical pActivity 9.5) -> compound 3 [PMID: 32258933]
HTR3A (biochemical pActivity 9.59); HTR3B (biochemical pActivity 9.59) -> RICASETRON
HTR3A (biochemical pActivity 9.68) -> GR 65630
HTR3A (biochemical pActivity 9.8); HTR3B (biochemical pActivity 9.8) -> RS42358-197
HTR3A (cellular pActivity 4.51); CHRNA7 (cellular pActivity 5.4) -> PD093493
HTR3A (cellular pActivity 5.09); CHRNA7 (cellular pActivity 7.3) -> BMS-933043
HTR3A (cellular pActivity 5.1); CHRNA7 (cellular pActivity 6.58) -> PD179052
HTR3A (cellular pActivity 5.9); HRH4 (cellular pActivity 8.1) -> VUF 10460
HTR3A (cellular pActivity 7.66); HTR3B (cellular pActivity 7.66); HRH4 (cellular pActivity 6.64) -> VUF 10166
HTR3A (cellular pActivity 7.9); HRH4 (cellular pActivity 7.2) -> PD241900
HTR3A (cellular pActivity 8.53) -> PD217142
HTR4 (agonist, partial agonist; biochemical pActivity 9.82; cellular pActivity 9.44) -> PF-04995274
HTR4 (agonist; biochemical pActivity 10.17; cellular pActivity 10.17) -> DA-6886
HTR4 (agonist; biochemical pActivity 6.35) -> Renzapride
HTR4 (agonist; biochemical pActivity 7.3) -> BIMU 8
HTR4 (agonist; biochemical pActivity 7.4) -> BIMU-1
HTR4 (agonist; biochemical pActivity 7.7) -> VELUSETRAG
